threonyl-tRNA aminoacylation
Candida albicans SC5314, Gene Ontology annotations

The process of coupling threonine to threonyl-tRNA, catalyzed by threonyl-tRNA synthetase. The threonyl-tRNA synthetase is a class-II synthetase. The activated amino acid is transferred to the 3'-OH group of a threonine-accetping tRNA.

Identifier: GO:0006435
Parent terms: is a tRNA aminoacylation for protein translation
Child terms with annotated genes: mitochondrial threonyl-tRNA aminoacylation (1)
Aspect: biological process
Evidence codes: IBA biological aspect of ancestor; IEA electronic annotation

Genes annotated directly (2):
- MST1 (threonine--tRNA ligase): acts upstream of or within, IEA
- THS1 (threonine--tRNA ligase): involved in, IBA
